autosomal dominant adult-onset leukodystrophy without amyloid angiopathy
Rattus norvegicus, Rat Genome Database disease ontology annotations

A leukodystrophy characterized by adult onset of variable neurologic symptoms, including recurrent hemiplegic migraine associated with transient focal deficits, progressive motor abnormalities, and cognitive decline; brain imaging changes involving the deep cerebral white matter, posterior limb of the internal capsule, middle cerebellar peduncles, cerebral peduncles, and globus pallidus; micro- to macrocystic degeneration and cystatin C aggregates in the neuropil; and decreased cystatin C levels in serum and cerebrospinal fluid that has material basis in heterozygous mutation in the CST3 gene on chromosome 20p11.

Identifier: DOID:0070788
Synonyms: ADLDWA
Parent terms: is a autosomal dominant disease; is a leukodystrophy
Evidence codes: ISO sequence orthology

Genes annotated directly (1):
- Cst3 (cystatin C): ISO from OMIM; ISO from ClinVar PMID:25741868
